microRNA: rno-miR-187-5p
Species: Rattus norvegicus
Database: miRDB v6.0
Method: targets predicted by MirTarget, scored from 50 to 100; a score above 80 is most likely real

Predicted targets, score 80 to 90 (22):
Cbfb, Cdr2, Clock, Eif4b, Fam20b, Fam241a, Il36rn, Kcnq3, Lrrtm2, Mapk13, Mbd6, Morf4l2, Ppp1r7, Rft1, Septin11, Slc6a8, Tbl1xr1, Tmem250, Tmem260, Tph2, Trpc4, Xk

Predicted targets, score 90 to 100 (7):
- Asic5 (acid sensing ion channel subunit family member 5)
- Hdx (highly divergent homeobox)
- Ro60 (Ro60, Y RNA binding protein)
- Stbd1 (starch binding domain 1)
- Tfap2a (transcription factor AP-2 alpha)
- Xpo4 (exportin 4)
- Zcchc24 (zinc finger CCHC-type containing 24)
